# Golgi vesicle fusion to target membrane

Organism: Aspergillus nidulans FGSC A4
Source: Gene Ontology annotations
Aspect: biological process
Evidence codes: IEA electronic annotation

The joining of the lipid bilayer membrane around a Golgi transport vesicle to the target lipid bilayer membrane.

Genes annotated directly (1):
- ANIA_06531 (protein vps45): involved in, IEA

Identifier: GO:0048210
Synonyms: Golgi-derived vesicle fusion to target membrane
Parent terms: is a vesicle fusion; part of Golgi vesicle transport
